GO term: RQC-trigger complex
Species: Dictyostelium discoideum
Database: Gene Ontology annotations
Description: A ribosome disassembly complex which dissociates stalled ribsome subunits as part of the ribosome quality control pathway. RQT complex is composed of a RNA helicase-family protein yeast Rqt2 (human ASCC3), a ubiquitin-binding protein yeast Rqt3, (human ASCC2), and Rqt4 (human TRIP4). The human complex has an additional component protein ASCC1 and can act as a transcriptional coactivator by interacting with transcription factors such as NF-kappa B.
Identifier: GO:0180022
Synonyms: activating signal cointegrator 1 complex; ASC-1 complex; RQT complex
Parent terms: is a protein-containing complex
Aspect: cellular component
Evidence codes: IBA biological aspect of ancestor; IEA electronic annotation

Genes annotated directly (1):
- DDB_G0269884 (hypothetical protein): part of, IEA; IBA
